# Jensen DISEASES

Organism: Homo sapiens
Source: Enrichr library Enrichr Libraries Most Popular Genes
Set type: genes that appear most often in gene set libraries or data types
Resource: http://amp.pharm.mssm.edu/Enrichr

Genes (103):
ABCA4, ACADM, ACE, AFP, AKT1, ALB, APC, APOB, AR, ATM, ATP12A, ATP4A, AVP, BRAF, BTNL2, CALCA, CCK, CCL2, CD34, CD4, CD40LG, CD79A, CD8A, CDKN2A, CNTNAP2,
CRH, CRP, CTNNB1, CXCL8, EGFR, EP300, F2, F3, FGFR1, FGFR2, FLG, GAST, GNAS, GNRH1, HLA-DQA1, HLA-DQB1, HRAS, HSPD1, HTR2A, HTR7, ICAM1, IFNG, IGF1, IL10, IL1B,
IL2, IL4, IL5, IL6, INS, KANTR, KDR, KIT, KRAS, MEN1, MPO, MTHFR, MTOR, MYOM2, NF1, NLRP3, NODAL, NOTCH1, NOTCH4, NPS, OXT, PKHD1, PLG, POMC, PRL,
PTCH1, PTEN, PTER, PTGS2, PTH, REN, RET, RYR1, SATB2, SERPINC1, SERPINH1, SHBG, SLC6A4, SMUG1, SST, TAC1, TF, TGFB1, TLR2, TLR4, TNF, TP53, TTN, USH2A, VEGFA,
VWF, WDTC1, XK
